# cellulose catabolic process

Organism: Arabidopsis thaliana
Source: Gene Ontology annotations
Aspect: biological process
Evidence codes: IEA electronic annotation

The chemical reactions and pathways resulting in the breakdown of cellulose, a linear beta1-4 glucan of molecular mass 50-400 kDa with the pyranose units in the -4C1 conformation.

Genes annotated directly (1):
- BGLU42 (beta glucosidase 42): involved in, IEA

Identifier: GO:0030245
Synonyms: cellulose breakdown; cellulose catabolism; cellulose degradation
Parent terms: is a cellulose metabolic process; is a beta-glucan catabolic process
